Organism: Homo sapiens
Source: Alliance of Genome Resources disease annotations
Evidence codes: IAGP association of genotype and phenotype

Associated genes (1):
- XRCC1 (X-ray repair cross complementing 1): implicated, IAGP PMID:20863780

Further genes annotated to more specific terms (1):
ALB

Disease: gastric cardia carcinoma
Identifier: DOID:6270
Synonyms: carcinoma of cardia of stomach
Parent terms: is a cardia cancer; is a stomach carcinoma
Child terms with annotated genes: gastric cardia adenocarcinoma (2)
